Gene list: PMC6315857 F1
Species: Homo sapiens
Database: Enrichr library PFOCR Pathways 2023
Study: PMC6315857
Set type: genes read from a pathway figure of a published paper
Resource: https://pfocr.wikipathways.org/

Genes (10):
TGFB1, SMAD2, ATM, MTOR, SMAD7, TRAF6, SMAD3, TGFBR1, SMAD4, ATR
